Gluconacetobacter diazotrophicus PA1 5: curated Gene Ontology annotations
Source: UniProt-GOA
Evidence codes: ISS sequence or structural similarity

cysteine desulfurase activity (molecular function, GO:0031071)
- nifS (Cysteine desulfurase): enables, ISS
